Organism: Homo sapiens
Source: miEAA, NPInter mature

microRNAs (22):
hsa-miR-1184, hsa-miR-1253, hsa-miR-186-3p, hsa-miR-302b-3p, hsa-miR-302d-3p, hsa-miR-3065-3p, hsa-miR-3156-5p, hsa-miR-3162-5p, hsa-miR-3190-5p, hsa-miR-374a-3p, hsa-miR-374b-3p, hsa-miR-379-3p, hsa-miR-466, hsa-miR-485-3p, hsa-miR-487a-3p, hsa-miR-512-3p, hsa-miR-550a-5p, hsa-miR-656-3p, hsa-miR-664a-3p, hsa-miR-675-3p, hsa-miR-760, hsa-miR-921

microRNA set: UNK
